# triose-phosphate isomerase activity

Organism: Dictyostelium discoideum
Source: Gene Ontology annotations
Aspect: molecular function
Evidence codes: IBA biological aspect of ancestor; IEA electronic annotation; ISS sequence or structural similarity

Catalysis of the reaction: D-glyceraldehyde 3-phosphate = dihydroxyacetone phosphate.

Genes annotated directly (1):
- tpiA (triose phosphate isomerase): enables, IEA; ISS; IBA

Identifier: GO:0004807
Parent terms: is a intramolecular oxidoreductase activity, interconverting aldoses and ketoses
